Transcription factor: DUXA (double homeobox A)
Species: Homo sapiens
Database: ChEA3 tissue library, upper GI
Content: genes co-expressed with the factor in samples of this tissue

Co-expressed genes (300):
UBTFL8, HMGN1P20, STARD6, RP11-522B15.1, RPL39P36, PKMP3, UBA52P7, RP11-697E2.6, SPDYE21, RP11-144C15.2, RP11-713H12.2, DNAJB1, TMEM221, PXDNL, WASH2P, NPPC, AC016549.1, RP11-724O16.1, RP11-407P18.1, RP11-507M3.1, RP5-864K19.6, GALNT13, ENPP3, TVP23BP1, RPL23P2,
SEC63P1, VEPH1, PXK, PLK5, ADAM20P1, CTD-2545M3.6, TRABD2B, AC107081.1, MCU, RERG, RP11-486A14.1, SFTA2, TGS1, GTPBP6, PARN, LUZP2, ARFGAP1, LY96, AC024592.12, ACTL11P, LRRN1, ZPBP2, SH3GL1P1, RP11-182J1.14, CCL11,
SNX24, RUMY4, TTLL10, MCHR2, KCTD19, RP11-1415C14.3, PHYHIPL, HSP90AA5P, TRPM7, ZFAND2A, SP140L, RP11-209A2.1, ERICH6, MGAT4D, AL138479.3, VN1R2, RFTN1P1, PLA2G2D, CD83, COX7B2, SNRPCP3, EMC1, SIL1, SORCS3, ZNF530,
TMEM74B, PRSS37, HNRNPA1P3, POP4, CBLN2, GPANK1, SLC25A30, GPATCH4, AC092933.4, LSM10, CYP1B1, PLEKHF2, AP3S2, ZNF16, ADAMTSL5, SETBP1, LATS2, DKKL1, MEOX2, ACAP1, RP4-800G7.1, ELOCP19, TNFSF14, CTRC, UBTD2,
FAUP1, CDKN2AIP, CDC42EP2, QRICH1, ZNF155, PRELID3BP1, RPP21, AC090283.3, DEFB119, CTA-125H2.3, CA5AP1, NPM1P10, OR4A7P, SH2D4B, PAGE3, ARHGAP42P3, LL22NC03-88E1.18, RP5-849L7.1, RP3-510O8.3, FADS2B, BRD7P6, RP11-459A10.1, RFPL4AP6, RP3-416J7.1, AP000445.1,
RPL12P22, PPATP2, RP11-528A10.2, HSPD1P21, ZNF479, VRK2, IL22, OR2X1P, RP11-126O22.4, LSM6P2, SNX29P1, ZNF92P2, RP11-126O22.2, OR10G6, OR4A43P, AMD1P2, OR10H3, RPL6P9, HAUS6P2, NF1P11, KIF4CP, RP11-546B8.6, RP11-98P2.1, FCRL4, RPL7P55,
RHO, SAP30, C5orf52, CCDC54, TMEM53, TUBB8P9, RP11-359I18.1, CIR1P2, EPDR1, IZUMO3, GPR149, PSMC1P12, RP11-58A17.2, RP11-192B18.1, RP11-49I11.3, ARSH, NF1P4, TMEM225, UBE2V2P3, RP11-548K12.12, KISS1R, HSP90AA2P, GTF2IP12, ABCC12, OR2H4P,
DNAJC30, PABPC1L2B, PRDM6, AGBL2, PAF1, RP11-33E15.1, BCL2L15, MIA-RAB4B, GVINP1, CFTRP3, RPS24P12, AC115617.2, ZSCAN5C, AL049794.1, BOLA3P4, TSHZ3, FBXW10, TCHHL1, OR5AC4P, ZNF695, ERAS, ZNF300P1, ELOCP33, CALR4P, TCP11X1,
RPS24P6, TM6SF1, HSD3B2, MRPS18A, RBMX2P2, RCBTB2, LRRC37A14P, SATL1, GUSBP2, FXYD2, RP11-389C8.1, OCM, RPL6P12, PRH1, NOL10, ACTC1, HRH4, RNFT1, TSTD3P, GABRG1, RPS12P27, RNF223, KLRF2, ATPSCKMT, EIF1,
RP9, RP11-61D1.3, GRM6, RPSAP2, PHB1P15, ZAN, PRR4, DYNAP, NUDT12, RPL3P12, ZNF829, SUMO2, FPGT, TRIM53AP, MTRES1, RPL13AP7, CLDN12, ADAM23, RP11-208P4.1, BRD7P1, ZFP91, YWHAQP5, PCDHGB5, TMLHE, FRMD7,
RP11-118B18.3, ISCA2, SPRED3, FAM174B, ARC, CHMP1B2P, SIRAL2, PCDHB2, ZBED8, KCND2, RP11-548K12.13, EMC6, ALG9, SMG1P2, RP11-231P20.2, RUMY2, RP11-493E3.1, TNFRSF6B, UCKL1, TTPA, CHST13, LDHAP5, GRIN2B, ADAMTS7, HOXA6,
GATAD1, TSC22D1, RP11-532L16.1, RBMX2, SMARCAL1, SMIM8, CYCSP4, KRT18P22, SPINK9, CYP2C19, CTD-2372A4.1, USP16, RP11-814E24.3, H2BC8, LYPLAL1, TMEM220, MTND1P10, RPL6P21, TARBP2, POLR1D, TTLL9, PCDH19, INPP5J, ABHD14B, KLF2
